# PMC2696566__F1

Organism: Homo sapiens
Source: Harmonizome dataset PFOCR Pathway Figure Associations 2023
Set type: pathway

Synergistic combinations of signaling pathway inhibitors: Mechanisms for improved cancer therapy (Pathway Figure Optical Character Recognition, )

Genes (16):
AKT1, AKT2, ATF2, BRAF, CDC42, HRAS, IGF1R, IRS1, KRAS, MEF2C, MET, MTOR, PDK1, PTEN, RHO, SRC

Study: PMC2696566
Link: https://pfocr.wikipathways.org/figures/PMC2696566__F1.html
